Organism: Danio rerio
Source: FishEnrichr library KEGG 2019
Set type: genes taking part in a curated pathway

Genes (41):
got1, aspnat, si:ch211-217a12.1, il4i1, cad, glsb, glulc, ass1, gad1a, agxt2, aspa, gpt, ppat, glula, agxtb, agxta, asns, glud1a, gfpt1, gad2, glulb, gpt2, aldh5a1, ddo, nit2,
gfpt2, adss2l, cps1, abat, adss1, adss, got2b, asl, aldh4a1, got2a, rimkla, gad1b, adsl, glud1b, gad3, glsa

Set: Alanine, aspartate and glutamate metabolism
